Organism: Rattus norvegicus
Source: Alliance of Genome Resources disease annotations
Evidence codes: IEA electronic annotation; IEP expression pattern

Associated genes (4):
- Amelx (amelogenin, X-linked): marker, IEP PMID:15721149
- Bglap (bone gamma-carboxyglutamate protein): marker, IEP PMID:2106357
- Casr (calcium-sensing receptor): implicated via orthology, IEA based on CASR (Hsa)
- Pth (parathyroid hormone): marker, IEP PMID:22581996

Further genes annotated to more specific terms (3):
- Gna11 (G protein subunit alpha 11)
- Fam111al1 (FAM111 trypsin like peptidase A like 1)
- Fam111a (FAM111 trypsin like peptidase A)

Disease: autosomal dominant hypocalcemia
A metal metabolism disorder characterized by autosomal dominant inheritance of variable degrees of hypocalcemia with normal to low levels of parathyroid hormone.
Identifier: DOID:0090109
Synonyms: HYPOC
Parent terms: is a autosomal dominant disease; is a metal metabolism disorder; is a Hypocalcemia
Child terms with annotated genes: Kenny-Caffey syndrome type 2 (2); autosomal dominant hypocalcemia 1 (1); autosomal dominant hypocalcemia 2 (1)
